MP:0008617 increased circulating interleukin-12 level
Mus musculus, Enrichr library MGI Mammalian Phenotype 2017

Set type: genes associated with a phenotype

Genes (14):
- Tlr8 (toll-like receptor 8)
- Il12rb2 (interleukin 12 receptor, beta 2)
- Ifnar1 (interferon (alpha and beta) receptor 1)
- Lyn (Lyn proto-oncogene, Src family tyrosine kinase)
- Lgals3bp (lectin, galactoside-binding, soluble, 3 binding protein)
- Olfm4 (olfactomedin 4)
- Il10 (interleukin 10)
- Dhx58 (DExH-box helicase 58)
- Sirt3 (sirtuin 3)
- Pip4k2c (phosphatidylinositol-5-phosphate 4-kinase, type II, gamma)
- Pcsk1 (proprotein convertase subtilisin/kexin type 1)
- Il27ra (interleukin 27 receptor, alpha)
- Stat4 (signal transducer and activator of transcription 4)
- Sh3bp2 (SH3-domain binding protein 2)
